Relations of Homo sapiens LEKR1 in curated interaction databases, through Pathway Commons

LEKR1 interacts with EZH2 (BioGRID) [PMID 27634302]; NTRK1 (BioGRID) [PMID 25921289]; RALY (IntAct/BioGRID) [PMID 30021884]; TRIP11 (IntAct/BioGRID) [PMID 30021884].